MCF7_BREAST
Homo sapiens, Harmonizome dataset CCLE Cell Line Proteomics

Invasive Breast Carcinoma cell line (Cancer Cell Line Encyclopedia)

Link: https://depmap.org/portal/cell_line/MCF7_BREAST
Set type: cell line
Association: gene-cell line associations by differential expression of genes across cell lines
Measurement: protein expression by mass spectrometry

Genes (310):
MACC1, RBFOX2, TAPT1, PEX16, PADI2, ZKSCAN4, TRPT1, NTAN1, VILL, BRCA1, RHBDD1, LRP8, PATL1, WDR20, EPHX4, PCDHGB2, P3H1, TUBA4A, RPP25, MEF2A, CYP4F11, SMARCAD1, SENP5, NCR3LG1, CA13,
ZNF462, CNNM2, TBC1D8B, SLIT2, RBMXL2, GPX1, ATP5F1D, FOXP4, ZFTRAF1, SLC35A3, CCDC6, QRSL1, PSMF1, S100A6, RAB3IP, DDIT3, MTRFR, PRKD3, ZNF787, EIF2B4, MXRA7, MSLN, SND1, PSTPIP2, RBIS,
GTF2IRD1, PSMC1, SKA3, RPS10, TGFB2, TIMM8B, PLA2G15, IK, FXR1, GGA3, STEEP1, EEF1A1P5, PAFAH1B1, WAS, FLOT2, ASXL2, NACA4P, DDX27, GBP1, AP2B1, LTV1, PRDX3, CTSZ, MAN1A2, C12orf57,
LYSMD1, PRKACB, TTC33, SMARCB1, ASXL1, RPL7, CUX1, NDUFA6, VAMP5, VTI1A, AK4, ITGA7, HDHD5, TERF1, ISCA2, GPSM1, COP1, MICAL2, GPRIN3, GEMIN6, TMEM63A, EIF5B, SRGAP3, DUS1L, NFATC3,
LRRC1, RNF181, PPP3CC, ADSS1, CNDP2, SPRY2, MXRA8, ACSL4, RAVER1, CDKN2C, SMU1, SNX18, ARHGAP45, PCBP2, TMEM41B, RPL29, THBS1, PLEC, SEC16A, TXNDC17, TPST2, MAGED2, JADE2, TSPAN4, GATAD1,
MAGEA2, INTS4, ADCY5, SUCLG2, PSME3IP1, PMS1, EXOSC2, TALDO1, PRMT9, ACOT4, ERAP1, CDC37L1, LRP4, TMEM184B, THBD, GLE1, GTF2H5, ZNF668, CP, PRPS1, POLDIP3, HNRNPF, TNFSF13B, ZNF143, GIGYF1,
SMIM13, BECN1, EXOC7, NAT10, RABEPK, KLF5, CBX6, RNF113A, SCAF8, ZNF428, MTA1, SSRP1, RHOT1, NCS1, GNB4, PTCD2, ATP6V1A, THAP11, APOC3, CNOT6L, ACO1, AKR1A1, ZFAND1, PSPC1, AFP,
GEMIN8, TMEM94, DDX1, CDK1, EDRF1, MPI, HM13, ARCN1, GFPT1, RAB3IL1, PAG1, SELENOT, LRRC7, SLC49A4, TRIT1, EIF3J, PDRG1, RANBP10, APC, RELL1, ITGB1, SORBS1, TP53I11, FBXO38, NHLRC3,
DNAJA1, SCP2, EPB41L1, NPRL2, UQCC1, FADS3, CWC27, SEC23B, ALDH4A1, TUBGCP5, UBL7, TRIP12, LRCH2, IGKC, PPTC7, PTPN3, SEC31A, CDCA7, LRP6, ECE1, TIFA, POLD1, SAR1B, JDP2, WWC2,
EPHA4, WLS, TRNAU1AP, NECAP2, ALG12, NEGR1, ARHGAP32, ANK3, TOR1AIP2, MNAT1, CNPY4, NDUFA9, ENO3, DSG2, TGIF1, KRT7, TBCEL, NAP1L4, SCAND1, FOXRED1, ERAL1, SEPTIN7, FAR1, UBA6, RREB1,
DPH2, LRTM3, SUPV3L1, TASOR, RMDN2, PSAT1, CRYAB, NAAA, GPT2, ALDH1B1, WBP11, LAPTM4B, PRDM2, SUPT4H1, PARN, CHAC2, ITGB2, POLR2B, CAMK1, NSMCE2, BHMT, CLYBL, RPL6, ZCCHC17, TRPC1,
LIMCH1, PFDN1, FRK, TAPBPL, SATB2, SAMD9, DUS2, MLH1, ZNF280C, SIRT7, KTI12, ARF6, MB21D2, HECTD1, CEBPD, FN1, GEMIN5, MLST8, POLR2D, YBX3, UBL4A, TRMU, IBTK, SLC41A3, PHLDA1,
HDGF, FSTL1, TMEM184C, SEM1, COQ10A, CAMK2G, DYNC1I2, DSC2, LIMA1, RAN
